Factor: Su_var_3-7
Species: Drosophila melanogaster
Database: ChIP-Atlas target genes
Method: ChIP-seq peaks within 1 kb of the transcription start site, averaged over public experiments; at most 1,000 genes are listed

Genes ranked by mean peak score (1000):
ORY, unc-5, CG6073, CG34130, dco, lace, TER94, Tpst, CG46311, ro, T48, CG10357, mRpL13, CG10602, CG43658, jet, Jon25Biii, RabGGTa, Fuca, CG11714, CG32301, ush, nej, wgn, mtSSB,
CG13896, CG10232, cib, sgll, CG2993, InR, CG32196, CG31279, CG33453, CG34462, Dpm3, bcd, CG8306, Tlk, Rala, Aps, MCU, nrv2, CG15025, CG13689, Galphai, LanB2, CG10365, CG7785, bark,
N, CG13306, ppk8, RpS11, PhKgamma, nxf4, CG12986, Uba1, DIP-alpha, mtd, Tim17b1, tun, CG8249, lobo, SP1173, Mpcp2, CG43246, CG43693, Rubicon, GstS1, nemy, sp3, Sirup, CG7227, CG34210,
Abl, Npc2b, Svil, Tpi, Abd-B, CG31928, Wdr62, RpL23A, RpS28a, Mgat2, Axn, LysB, CG6966, shps, Vha55, Snx3, Syn2, Lk6, CG30286, Socs36E, CG17681, trx, Sar1, CG12054, ATPsynC,
IM18, Eglp1, CG43209, CG10332, Tak1, CG6040, Lnk, CG9988, CG10011, Sxl, htk, CG3009, tant, Jon65Ai, lectin-22C, Su(dx), Pgant4, Sap-r, CG14762, eIF4G2, CG33111, pdgy, CG9030, RhoGEF3, CG5674,
Atpalpha, cpo, RAF2, Lac, Agpat3, Fntb, dachs, CheA29a, Rcd2, pyd, Hml, Np, CheB93b, Pits, Rsbp15, CG4860, Ziz, Obp28a, CG13949, RpL30, CG6154, Ald1, Ehbp1, eIF2A, CG8519,
beat-Ia, pkaap, crp, CG14903, CG31909, prage, Adar, UQCR-Q, Oli, CG13912, CG3626, Dlg5, CG4970, Gdap2, toc, Oatp30B, smg, CG5087, Kank, snRNP-U1-70K, fl(2)d, CG13339, CG4293, Appl, CG7156,
14-3-3epsilon, alpha-Man-IIb, Snp, CG13501, Eglp2, CG33465, BTBD9, Atg8a, Fkbp59, csw, Hacd2, CG6345, shot, bam, CG12236, CG11629, CG7906, CG34244, CG6420, CG14244, PDZ-GEF, alt, CG7655, Men-b, CG6051,
Gycalpha99B, CG7582, CG14990, RpL3, CG6693, Ugt316A1, Sfxn2, Cyp6a16, CG34355, CG8611, Tsp96F, SppL, Smyd4-4, SkpB, Pomp, Atox1, Eh, EcR, CG10600, CG34250, CG42560, CG42559, Secp43, ND-B8, CG3698,
DJ-1alpha, CG12617, NAT1, Tfb5, Rtnl1, CG31917, for, Mfe2, jumu, RpS15, CG4927, alph, PGRP-LA, CG31041, tzn, yrt, CG3358, fal, Sqor, CG6621, CAHbeta, Gyg, Dph2, CG14860, RpS10a,
pzg, CG12974, Tep3, CG42354, CG42788, P5cr-2, CG5823, Rab26, Pc, CG43711, CG17746, CrebB, CG4238, mnb, CG6788, CG9380, CG33557, Dna2, CG9171, tau, Ubc6, CG8635, CG3808, VhaAC45, Gnptab,
Ogdh, AGO2, CG17698, DIP-iota, CG34345, CG5916, Mic26-27, Tep2, CG42495, inc, CG14795, SelT, CG13707, Oseg2, Asator, PAN3, CG32486, brat, Taf7, EMC1, CG9018, ACXD, CG3407, pho, CG5758,
CG2059, CG1677, CG2924, CG42268, Tbc1d15-17, PpD6, CG11617, Tmem18, DUBAI, Ubi-p63E, Pi3K68D, tou, CG44245, CG8927, CG5273, Ptpmeg2, CG4364, Smg5, Ance, CG11050, Fib, CG3085, CG32107, Glyp, CG4259,
Trx2, su(Hw), Polr2I, Cul1, CG12159, RpS21, CG3104, CG3548, ATPsynF, RpS14a, Dhdds, ome, CG43121, CG6962, CG31368, RFeSP, Pde8, Acsl, wake, loco, spn-B, Afti, ATPsynE, CG42353, RpL23,
CG13531, CG9902, Unc-76, Gp150, CG18418, jagn, CG2082, CG3703, CG7692, 312, Tpr2, Mapmodulin, CG34458, EDTP, bun, CG11964, Hrb87F, Spn28Db, Myo31DF, CG6094, zpg, Rexo5, Meltrin, CG31021, CG2246,
CG34253, CG16903, Pka-C3, GXIVsPLA2, Mtpalpha, Dyb, dpr16, spg, Apc, Drp1, CheB93a, Nepl8, Eaf, Tgi, Abp1, scramb1, nudC, CG9674, Cpr62Ba, NijB, Drat, Cyt-b5, trbd, dmt, CG10433,
CG8861, CG12581, dre4, CG15531, Hrs, GILT1, Top2, CG10026, VhaPPA1-1, mthl14, E(bx), RpS3, Pde11, CG15160, Pi3K92E, Lrrk, Gnf1, bgm, CG6465, Unc-115a, SP, THADA, Hers, CG8366, cnc,
Pak, Tsp42Ee, Tsp42Ed, dpr20, dpr2, VhaAC39-2, CG2790, CG12851, p23, l(3)mbn, Fancm, CG31637, Cpr51A, CG30197, CG17684, Cpr47Ee, CG6282, CG5989, CG42680, CG33170, CG33169, CG32812, Task6, shakB, CG2991,
CG13917, CG1927, CG11815, acs, Spn, ASPP, MtnA, CG8500, norpA, mRpL33, CG17816, ArgRS-m, tko, sktl, Sin3A, Amph, CG3638, CG31473, Crtc, galectin, SREBP, Gyc76C, CG42637, Cpsf160, Asx,
cos, Dhx15, Nhe3, eIF3d1, GILT2, e(y)3, Rcd-1, Act42A, Coq2, TfIIEalpha, Septin4, CG4678, CG6933, CG17145, slmo, IPIP, CG34179, Mat1, r, Nemp, mRpL47, Kdm3, CG8176, Pvr, Fer3,
Or63a, CG34025, RpL34b, Gug, CG8132, CG6983, CG42810, grnd, CG10283, Syn, CG9628, CG12814, vas, solo, TfIIS, mys, fs(1)h, alphaTub84B, Tailor, Pax, cindr, Zip99C, CG34133, CG7707, Afg3l2,
par-1, mei-W68, Cnx99A, Srrm1, Zip89B, Hnf4, mthl10, Larp4B, U2af38, Stip1, RtcB, dup, SRPK, snRNP-U1-C, gukh, CG4174, CG13380, mus301, Setx, Exn, CG13293, mIF2, Ctr1B, nan, Lap1,
Agps, mEFTs, dx, RpL7A, Dhc36C, AkhR, Aatf, CG1607, CG4049, CG3253, CG6023, RpL37A, Sur-8, GABPI, CG34280, CG34279, CG17219, ball, His2Av, CG40191, spir, Dis3, Rrp5, B52, CG43072,
CG4502, cno, Reg-2, PDCD-5, MED10, Hsc20, Etf-QO, Pldn, CG34117, CG14135, CG11360, aqz, scro, CG42662, Parp1, CG13045, Pop2, CG6928, wit, Faa, CG6479, Paip2, dod, CG32700, stl,
CycB, CG34033, CG1648, pan, Teh1, CG14621, Jra, CG7120, jp, Ric, Asph, Sfp84E, CG7546, lectin-28C, QIL1, Khc-73, Arpc4, gudu, CG5149, RhoU, Naxe, Lectin-galC1, ben, Fmo-2, Fas1,
Ccdc114, LSm7, BuGZ, DPCoAC, CG5180, Taf1, Best1, RpL22, Ero1L, Orc4, CG12849, IFT52, COX5B, Ae2, CG9399, RpS17, MTF-1, CG17715, nolo, mdy, ACOX1, Diap1, bug, Diap2, Treh,
CG10527, Lasp, Dab, CG43954, kuk, Keap1, CG7029, dmpd, CG30428, CG5646, sals, Klp98A, PRAS40, Ssdp, Hip14, PolD1, CG7985, raskol, CG8173, CG5214, CG17734, pk, Sgt1, CG14186, CG30440,
prom, CG11828, kis, ecd, CG13806, ScpX, CG17855, CG17597, gnu, NHP2, CG31689, unc, CG15445, PolrMT, CG14339, smog, CG5973, SCaMC, CG4734, mRpL27, RpL27A, CG15435, CG32409, cbt, ec,
Trf4-1, Mbs, CG12112, CG3040, AMPdeam, Myd88, retm, frj, CG1239, Mur11Da, RpS4, klar, Spec2, RpL13A, Dph4, pico, Nup205, ScsbetaA, CG13096, UbcE2H, CG1354, CG4622, CG11413, Sfp26Ad, Gpdh1,
GstZ2, bero, CG14400, TfIIA-S, Plp, FBXO11, CG14535, Remo, CG18528, tow, CG32473, Tfb1, Arc2, nudE, CG6707, CG46387, goe, CG3556, Dpit47, Adf1, MFS3, Pten, rdgBbeta, RpL32, CG7943,
bel, lin, Pgi, CG7879, Tmep, CG15561, ana3, CG8839, l(3)80Fg, RasGAP1, Ca-alpha1D, CG6195, CG31220, sgg, rdx, CaMKII, velo, cyp33, CG34194, Fdx2, CG15012, isoQC, CG5969, CG32428, fax,
Serinc, PolI, zip, uzip, lap, CG10055, rgr, Lnpk, CG43886, Tm1, rtv, Dlic, shn, CG13229, Ctr9, Nt5a, Tsp47F, CG18508, Rca1, yem, Ctl2, eIF4A, chic, Axs, ND-B14.5B,
CG13560, Sgt, CG3529, BicD, mi, RabX1, CG7049, arr, robo1, cic, CG9175, dpr17, CG3081, path, NUCB1, Gyf, l(3)psg2, CG9003, CG34228, chn, trio, Shrm, CG9205, mRpL1, CG9626,
SkpA, Hmt4-20, Art4, Rab5, Axud1, CG31816, Raf, CG13454, jdp, Ugt303B2, CheA56a, CG30122, RpL10, Sox102F, CG9107, ZnT63C, CG14968, E(Pc), Ufd1, Pli, NaPi-III, CG9304, capu, PpV, Idh,
Eglp4, Atx2, Su(z)12, Pfdn6, gus, CG5515, slo, Ppox, hwt, prod, mip120, Syx1A, CG7509, Aldh-III, Sans, SCCRO3, U3-55K, CG17528, Hr96, EMC6, PlexB, nuf, CG12991, Ankle2, Rop,
Ras64B, CASK, tay, CG33632, SNF4Agamma, CG30158, step, kek4, CG1416, NLaz, Cks30A, sff, Argk2, RpS15Aa, CG15747, CG5886, CG14545, pita, GluProRS, CG6878, AP-1sigma, Ugt36A1, sowah, rumi, Usp12-46,
colt, HINT1, CG33144, CG10418, mtgo, Snx27, CG14635, pre-mod(mdg4)-O, pre-mod(mdg4)-N, pre-mod(mdg4)-AA, Os-C, CG15536, CD98hc, fbl, dpr6, Rgk1, CG11961, Mcm7, Mad1, Drep2, CG17186, Arc42, Trpm, CG4707, CG42361,
CG42360, Fibp, Deaf1, CG9331, sky, Crk, rno, mri, ix, CG12384, agt, CG31036, CkIIalpha-i3, mei-S332, Vrp1, RpS3A, Bub1, Nin, CG6923, CG43062, CG9328, CG3662, CG32195, CG33299, Srg3,
tw, l(2)05714, CG14043, spz6, Slmap, Ire1, Mrm2, CG16964, eag, CG17683, CG34054, anchor, Vps60, Hydr1, CG18659, frtz, CG31076, CG31075, CG15824, Nos, Set2, CG1998, wap, Usp2, Cyp301a1,
CG33775, CG14414, CG14321, Targ2, Targ1, CG10512, Tmf, CG14435, CG13893, CG13088, Spf45, Eip75B, Eaf6, CG2962, Septin1, lolal, Srp14, EloB, CG10914, CG42700, CG11076, ATPsynbeta, Girdin, MnM, blw
